Melanocyte, Choroid
Homo sapiens, CellMarker 2.0

Cell Ontology: CL:0000148
Papers: Single-cell transcriptomics of the human retinal pigment epithelium and choroid in health and macular degeneration. Proceedings of the National Academy of Sciences of the United States of America 2019 (PMID 31712411)
Tissue: Choroid
Condition: normal

Marker genes (4):
- DCT (dopachrome tautomerase): experiment (PMID 31712411)
- MLANA (melan-A): experiment (PMID 31712411)
- PMEL (premelanosome protein): experiment (PMID 31712411)
- TYRP1 (tyrosinase related protein 1): experiment (PMID 31712411)
